microRNA set: Vitamin digestion and absorption
Species: Mus musculus
Database: miEAA, KEGG mature

microRNAs (48):
mmu-miR-339-5p, mmu-miR-3110-5p, mmu-miR-706, mmu-miR-3087-3p, mmu-miR-129-5p, mmu-miR-511-3p, mmu-miR-3470b, mmu-miR-344e-3p, mmu-miR-669e-5p, mmu-miR-709, mmu-miR-292a-5p, mmu-miR-363-5p, mmu-miR-5125, mmu-miR-1199-5p, mmu-miR-298-5p, mmu-miR-1983, mmu-miR-3064-5p, mmu-miR-3473d, mmu-miR-17-5p, mmu-miR-335-3p, mmu-miR-344d-3p, mmu-miR-223-3p, mmu-miR-129-2-3p, mmu-miR-410-3p, mmu-miR-431-5p,
mmu-miR-541-5p, mmu-miR-324-3p, mmu-miR-26a-5p, mmu-miR-290a-5p, mmu-miR-674-5p, mmu-miR-1912-3p, mmu-miR-10b-5p, mmu-miR-876-5p, mmu-miR-1898, mmu-miR-149-5p, mmu-miR-10a-5p, mmu-miR-1896, mmu-miR-694, mmu-miR-124-3p, mmu-miR-1264-3p, mmu-miR-15a-5p, mmu-miR-412-3p, mmu-miR-129-1-3p, mmu-miR-3085-3p, mmu-miR-122-5p, mmu-miR-421-3p, mmu-miR-505-3p, mmu-miR-9-5p
